GO term: regulation of cell septum assembly
Species: Candida tropicalis MYA-3404
Database: Gene Ontology annotations
Description: Any process that modulates the frequency, rate or extent of cell septum assembly.
Identifier: GO:1901891
Parent terms: is a regulation of cytokinetic process; is a regulation of cellular component biogenesis; is a regulation of cellular component organization
Regulates: regulates cell septum assembly
Child terms with annotated genes: regulation of division septum assembly (1)
Aspect: biological process
Evidence codes: IEA electronic annotation

Genes annotated directly (1):
- CDC14 (phosphoprotein phosphatase): acts upstream of or within, IEA

Further genes annotated to more specific terms (1):
ACE2
